AEBP2 (Homo sapiens): relations recorded in MSigDB transcription factor motif sets

AEBP2 has its expression controlled by ATP12A; CUX1; GATA1; IL10; MAZ; MYB; NKX2-1; TGIF1; YY1; ZBTB14; ZIC1.